MP_ABNORMAL_SPLEEN_WEIGHT
Mus musculus, MSigDB 2026.2.Mm, Mammalian Phenotype Ontology

anomaly in the average weight of the organ that functions to filter blood and to store red corpuscles and platelets

Exact source: MP:0004951

Members (353):
Bco2, Lat, Kif15, Lcn2, Dido1, Lig4, Mettl25, Mpig6b, Nmnat3, Pura, Tmem263, Nisch, Mir146, Lbp, Spin4, Eef1a2, Chst10, Oca2, Card11, Trim50, Agbl4, Fbxo7, Prkaa1, Itgal, Tbk1,
Fer, Unc93b1, Bmal1, Epo, Irf4, Tyk2, Cybb, Bcl3, Mgrn1, Slc29a3, Cyp2c70, Spred1, Vhl, Hmox2, Epas1, Nkx2-3, Usp28, Mtarc1, Ahr, Braf, Timd6, Ccl17, Afdn, Tm4sf20, Tnfsf11,
Lepr, Rasa3, Gpi1, Ryr2, Rnf115, Lgmn, Arf4, Prkab1, C4b, Msi2, Tpi1, Ulk1, Dusp16, Fech, Hcfc2, Ccne1, Cd72, Gpld1, Dcaf5, Npm1, Dicer1, Spi1, Foxp3, Prdm13, Sell,
Hsh2d, Mllt6, Pgm3, Gstk1, Gh, Ajuba, Fdx2, Rps27l, Dock2, Epg5, Rgs4, Fam76b, Ppp1r15a, Havcr2, Agpat2, Cxcr4, Diaph1, Apoe, Ttc7, Csf1, Ids, Nras, Pld4, Drd2, Zfp521,
Slc20a1, Pcm1, Naxe, Mlh1, Csf1r, Relb, Foxred1, Tert, Col4a5, Dhx40, Glmp, Cxcr2, Nfkb2, Tnr, Hcst, Ptp4a2, Hsd17b3, Slc3a1, Tmem138, Etv6, Pttg1, Prep, Dck, Tnfsf13b, Inpp5d,
Tnfrsf13b, Sval1, Phf20l1, Col10a1, Atr, Etfb, Procr, Zcchc17, Lrrk1, Epor, Trpc1, Zfpm1, Nhlh2, Rps12, Il7, Npy2r, Klhl6, Itch, Ctsg, Lta, Piezo1, Lipa, Rnaseh2a, Bok, Zfp160,
Tnip1, Slc7a7, Mapkbp1, Slc14a1, Glrb, Fbxl3, Slc25a46, Selenbp1, Cd5, Spta1, Cldn12, Dnase1l3, Blnk, Egr1, Cul4a, Rnf20, Fbn1, Fnip1, Bag3, Abhd13, Aire, Plekha5, Egln1, Nr1h4, Gpr146,
Rap1gap, Tlr4, Nfil3, Panx2, Orai1, Knop1, Dbnl, Junb, Cacna2d2, Aif1l, Fastkd2, Ldha, Wwox, Clock, Ppbp, Hk1, Gstz1, Bcl2l12, Dedd, Kiss1r, Agtpbp1, Gata1, Kcnn4, Zscan10, Rab2a,
Rassf2, Steap3, Pdik1l, Rc3h1, Lyn, Rab39b, Snd1, Ighm, Pole4, Klf3, Hspbap1, Slc11a2, Cdkn1a, Mettl23, Tmprss6, Irag1, Nsun5, Cul5, Trp53, Focad, Ppt2, Cyp1a1, Pomk, Fasl, Ctdspl2,
Scn8a, Dusp6, Pou2af1, Bcl2, Fas, Hgsnat, P2ry14, Mc2r, Cabp1, Bcl2l11, Il10rb, Cfap47, Tnf, Mir451a, Acsl5, Itgad, Snca, Pus1, Grk6, Mdm2, Rasgrp1, Hoxa9, Id3, Usp21, C9orf72,
Mri1, Tenm4, Cycs, Eif2ak1, Ercc5, Add2, Pla2g15, Myc, Ndfip1, Cox6b1, Dcc, Tox, Pfkm, Btbd16, Akap13, Ctsa, Bbs5, Coro1a, Cdk12, Peli1, Grb14, Kat6a, Gigyf2, Prdx2, Slfn14,
Tbc1d8b, Nfe2l2, Stim1, Bsg, Psap, Mark2, Slc4a4, Sirpa, Marveld2, Cdkn1b, Gba1, Asah1, Loricrin, Trex1, Krt1, Phc1, Ciao2b, Spic, Ngp, Mst1r, Rras2, Shmt2, Tal1, Atp7a, Cideb,
Ttc9, Ghr, Lcmt1, Atl2, Klf1, Ccl25, Epb42, Idua, Ctss, Alox15, Tbc1d4, Ank1, Trp73, Pappa2, Agtr1a, Prdx1, Epgn, Gpc3, Bhmt, Rpusd2, Jak3, Efemp1, Mfge8, Abcb4, Apbb1ip,
Rhobtb3, Traf3ip2, Pstpip1, Asxl1, Aif1, Parp2, Mstn, Gngt2, Notch3, Dcaf15, Irf8, Nemp1, Ryr1, Lep, Vps33a, Ets1, Nelfa, Trim9, Abcg5, Mir144, Raver1, Eif4g1, Ezh2, Zfand2b, Scarb1,
E2f2, Ppia, Tlr8
